amphisome-lysosome fusion
Saccharomyces cerevisiae S288C, Gene Ontology annotations

The process in which amphisomes fuse with a vacuole (yeast) or lysosome (e.g. mammals and insects). In the case of yeast, inner membrane-bounded structures (autophagic bodies) appear in the vacuole. Fusion provides an acidic environment and digestive function to the interior of the amphisome.

Identifier: GO:0061911
Parent terms: is a vesicle fusion; part of macroautophagy
Aspect: biological process
Evidence codes: NAS non-traceable author statement

Genes annotated directly (4):
- VAM3 (SNAP receptor VAM3): involved in, NAS PMID:30097515
- VAM7 (Vam7p): involved in, NAS PMID:30097515
- VTI1 (v-SNARE protein VTI1): involved in, NAS PMID:30097515
- YKT6 (palmitoyltransferase YKT6): involved in, NAS PMID:30097515

Complexes and other annotated entities (1):
- Vacuolar SNARE complex VAM3-VTI1-VAM7-YKT6: involved in, NAS PMID:30097515
